Znf148 (zinc finger protein 148)
Mus musculus, TFLink, small- and large-scale evidence

Targets (6):
- Cdkn1a (cyclin dependent kinase inhibitor 1A)
- Gata1 (GATA binding protein 1)
- Rnls (renalase, FAD-dependent amine oxidase)
- Spi1 (Spi-1 proto-oncogene)
- Tal1 (T cell acute lymphocytic leukemia 1)
- Tph1 (tryptophan hydroxylase 1)
